ATP-binding cassette (ABC) transporter complex, integrated substrate binding
Escherichia coli K-12, Gene Ontology annotations

A complex for the transport of metabolites out of the cell, consisting of 4 domains: two ATP-binding domains and two membrane spanning domains. In some cases, all 4 domains are contained on 1 polypeptide, while in others one ATP-binding domain and one membrane spanning domain are together on one polypeptide in what is called a half transporter. Two half-transporters come together to form a functional transporter. Transport of the substrate across the membrane is driven by the hydrolysis of ATP.

Identifier: GO:0055051
Parent terms: is a ATP-binding cassette (ABC) transporter complex
Aspect: cellular component
Evidence codes: IDA direct assay

Genes annotated directly (2):
- cydC (heme ABC transporter subunit CydC): part of, IDA PMID:37095238
- cydD (heme ABC transporter subunit CydD): part of, IDA PMID:37095238
